Organism: Mus musculus
Source: Gene Ontology annotations
Aspect: biological process
Evidence codes: IEA electronic annotation; IGI genetic interaction; IMP mutant phenotype; ISO sequence orthology; ISS sequence or structural similarity

Genes annotated directly (9):
- Ccr7 (C-C motif chemokine receptor 7): involved in, IMP PMID:20176793
- Ufc1 (ubiquitin-fold modifier conjugating enzyme 1): involved in, IMP PMID:33372156
- Uba5 (ubiquitin-like modifier activating enzyme 5): involved in, IMP PMID:33372156
- Ripk3 (receptor-interacting serine-threonine kinase 3): involved in, IGI with Fadd PMID:21876153
- Cd276 (CD276 antigen): involved in, IEA
- Ufsp2 (UFM1-specific peptidase 2): involved in, IMP PMID:33372156
- Cd47 (CD47 antigen (Rh-related antigen, integrin-associated signal transducer)): involved in, ISO
- Sirpa (signal-regulatory protein alpha): involved in, ISO
- Isg15 (ISG15 ubiquitin-like modifier): involved in, ISS; IEA; ISO

Shown not to apply (1):
- Tnfsf18 (tumor necrosis factor (ligand) superfamily, member 18): involved in, IMP PMID:24107315

Further genes annotated to more specific terms (118):
Abl1, Abl2, App, Arid5a, Axl, Bcl3, C1qbp, Carmil2, Ccr2, Cd14, Cd160, Cd1d1, Cd2, Cd226, Cd244a, Cd27, Cd274, Cd3e, Cd40lg, Cd96, Cebpg, Clec7a, Crtam, Cyrib, Ddit3,
F2rl1, Fadd, Flt3, Foxp3, Fzd5, Gas6, Gata3, Gimap3, Gimap5, H2-M3, H2-Q9, Havcr2, Hmgb1, Hras, Hspd1, Ifnar1, Ifnb1, Il10, Il12a, Il12b, Il12rb1, Il12rb2, Il18, Il18r1, Il1b,
Il1r1, Il1rl1, Il2, Il20rb, Il21, Il23a, Il23r, Il27, Il27ra, Il33, Il36rn, Irf8, Irgm1, Isl1, Jak2, Klre1, Klrk1, Laptm5, Lgals9, Lta, Mir155, Mir21a, Nlrp6, Nod2, Nr1h4,
Nras, Pdcd1lg2, Pde4b, Pde4d, Pglyrp1, Pglyrp2, Pglyrp3, Pglyrp4, Prnp, Ptpn22, Pycard, Raet1b, Rara, Ripk2, Runx1, Sash3, Scgb1a1, Scrib, Sh2d1b1, Slamf1, Slamf6, Slc11a1, Slc7a5, Ticam2, Tlr3,
Tlr4, Tlr7, Tlr8, Tlr9, Tnf, Tnfrsf13c, Tnfsf4, Tnfsf9, Txk, Tyk2, Ulbp1, Vsir, Wnt5a, Xcl1, Zc3h12a, Zfp683, Zfpm1, Zp3

GO term: regulation of type II interferon production
Any process that modulates the frequency, rate, or extent of interferon-gamma production. Interferon-gamma is also known as type II interferon.
Identifier: GO:0032649
Synonyms: regulation of interferon-gamma production
Parent terms: is a regulation of cytokine production
Regulates: regulates type II interferon production
Child terms with annotated genes: negative regulation of type II interferon production (41); positive regulation of type II interferon production (84)
